# r7 part of ventral gigangocellular reticular area

Organism: Mus musculus
Source: Enrichr library Allen Brain Atlas
Set type: genes expressed above or below the brain average in a brain structure
Resource: http://www.brain-map.org/

Up-regulated or higher (301):
Abhd10, Abhd11, Acad8, Acads, Acly, Acot8, Acsl1, Acvrl1, Adam7, Adamts10, Adamts6, Adamtsl2, Adi1, Adm, Alg2, Ampd3, Angptl1, Ano2, Aoc3, Aph1b, Aqp5, Arhgap28, Arpc1b, Atp5mf, Atp7a,
Avpr1a, Baz2b, Bpnt2, Brca2, Btnl9, Bub1, C10ORF11, C10ORF128, C14ORF180, C2cd4c, C9ORF85, Ccl28, Cd274, Cd3e, Cdc25a, Cdc42ep5, Ceacam20, Cib2, Clic5, Clybl, Cmtm4, Cnga4, Ccr4, Cntln, Col24a1,
Cop1, Cox16, Cradd, Crh, Crtap, Cryl1, Ctnna3, Ctrl, Daam2, Dbp, Dcaf10, Dnajb7, Dnajc5b, Dnase1, Dsc2, Dsg4, Dytn, Egf, Egfl6, Ehmt1, Eif1ax, Elf4, Enkur, Eps8l3, Eya4,
F2r, Fads3, Fam135a, Fgf15, Fggy, Fhit, Frrs1, Frs3, Fshr, Ftsj3, Gabra6, Gba1, Gbx2, Gcnt3, Gfra3, Gfral, Gigyf2, Gja8, Gngt1, Gpr139, Gpr45, Gpr82, Gramd2b, Grin3b, Gtse1,
Gsr, H1f8, Ppox, Hcrtr1, Hdac10, Heyl, Hgd, Hlx, Hmmr, Hoxa4, Hoxd10, Hsf2, Igf1, Igsf5, Ikbip, Impg1, Irag1, Irak1bp1, Irf1, Itga11, Kcng2, Klf2, Krtap15-1, Lad1, Lat,
Lbr, Lca5l, Lctl, Lgr5, Lmx1b, LOC101929469, LOC730159, Lonp2, Lrrc8a, Lrtm1, Lsm14b, Lyg2, Lysmd3, Mapk12, Mcm6, Mepe, Mgp, Mgst2, Mis18bp1, Mki67, Mlxipl, Mos, Mpp4, Mrgpre, Mrpl32,
Msr1, Msto1, Muc20, Myh7, Myl12b, Myo6, Myom3, Nanog, Nbr1, Ncoa4, Ndufa2, Nedd1, Nek6, Nfam1, Nlrx1, Nr0b2, Ntsr2, Ocm, Or10j5, Or2t6, Or4q3, Or52d1, Or5ar1, Osr2, Ostn,
Otop1, Pag1, Parn, Pcdhb16, Pcdhga2, Pcolce, Pdgfrl, Pdk4, Pi4k2b, Pkd2l2, Pkdrej, Pkp1, Plk3, Pof1b, Pot1a, Pou4f1, Pou4f3, Ppp1r14b, Ppp1r27, Prodh2, Prpsap1, Prrg4, Psma8, Psme2, Ptpn18,
Pycr2, Rassf2, Rbm38, Rbm4b, Rcbtb2, Rdh12, Renbp, Rfc3, Rfx6, Rgs1, Rnf7, Rsad2, Rufy4, Runx1, Ryr3, Sap18, Saxo1, Sema3b, Serpina10, Serpina11, Serpina5, Setbp1, Sfrp4, Sgpp1, Sh2d7,
Shd, Six5, Slamf1, Slc10a5, Slc22a13, Slc22a14, Slc25a31, Slc2a4, Slc2a5, Slc38a5, Slc50a1, Slc6a18, Slc6a19, Slc6a4, Slc6a6, Smpdl3a, Snrnp35, Snx5, Snx6, Spats1, Sspo, Stx19, Sumo3, Taar6, Taf1d,
TAS2R41, Tceal7, Tcfl5, Tex13b, Thap2, Thtpa, Thumpd2, Tmc1, Tmc6, Tmem170, Tmem229a, Tmem41b, Tmem54, Tmprss7, Tnfrsf14, Tnip3, Tnni3, Tnni3k, Tph2, Trib3, Tshz2, Ttc24, Ttc29, Tut4, Txn1,
Ube2g2, Ubqln2, Umodl1, Upf3b, Upk1b, Uts2, Vac14, Vars1, Vwa5b1, Vwf, Wdr18, Wdr45, Wnt7a, Xcl1, Xpnpep2, Zbtb33, Zc3h12c, Zcwpw1, Zfhx4, Zfp341, Zfp462, Zfp503, Zfp637, Zfp82, ZNF567,
Znrd2

Down-regulated or lower (300):
Eif4ebp1, Cenpe, Stk11, Hvcn1, Ccdc14, Dock6, Mark2, Gzf1, Gdf2, Nme6, Arhgap44, Serpinb8, Rnf133, Ccnb3, Il20, Dnhd1, Pla2g2f, Ddx41, Serpinf2, Mnt, Tmem150a, Zfp239, Angel1, Rgl2, C1rl,
Polg2, Aqp3, Zp2, Sntb2, Hnrnpm, Usf1, C1qa, Ribc2, Rprd2, Wipi1, Qrfpr, Tmem107, Kif2b, Trpa1, Zgpat, Tbc1d20, Lrit1, KIAA2022, Alg8, Ttc9b, Ctps2, Htra3, Ntan1, Tafa2, Lysmd4,
Eif4e, Slc12a9, Noto, Sntn, Arrb2, Zfand3, Cldn19, Khdrbs1, Rps19bp1, Pdzd8, Pabpc5, Slc24a3, Pnp, Srsf11, Emilin1, Tnpo3, Lsm11, Igfbp7, Bsx, Flot1, Safb, Usp44, Cdhr5, Shisa4, Mutyh,
Sema3f, Pcdhb15, Papss2, Rbm20, Hspb7, Cul1, FUT10, St8sia2, Six2, C6ORF201, OR13C8, Rbm12, C6ORF163, Cd151, Narf, Nr4a3, Ndfip1, Dtnb, Pax1, Serpine1, Klhl6, Syt1, Dlx3, Map3k1, Efcab6,
Pdss2, Pus7, Pgls, Ccdc68, Lgals3, Ankrd53, Rai2, Bhlhe23, Pold3, Rdh14, CXORF57, Smarce1, Eif2b1, Slc16a2, Hltf, Dapp1, Kif22, Wdr37, Clip1, Txndc9, Arhgdib, Cstf2t, Insrr, Gpbp1, U2af2,
Bcap29, Pdxp, Atxn3, Psap, Gpr162, Slc44a1, Cenpk, Usp30, Il18, Neurod2, Ep300, Vasn, Prpf4b, Mis12, Eri2, Pou3f2, Banp, Atat1, Eef2kmt, Ttc5, Rnf25, Zc3h18, Cdc23, Fgfbp1, Sirt7,
Zcchc24, Trp53i11, Rtbdn, Kcnip3, Ywhae, Depdc1a, Rfc2, Nt5e, Tmem86a, Raver2, Oplah, Zdhhc24, Prkcq, Ca8, Lamb1, Fam107b, Mta3, Il17f, Slco2b1, Plekhh2, Kbtbd4, Htra4, Optc, Hp, Atxn1,
Zfp335, Sprr3, Kif11, Vwa3a, Arhgap45, Eng, Lhfpl4, Pggt1b, Rnf38, Zswim4, Rsl24d1, Rai14, Fer1l5, Plxdc1, Tigd3, Zc3h12a, Ednrb, Mprip, Snx13, Rbm22, Cga, Edem2, Dmrtc2, Tph1, Piga,
Cyp27b1, Sap30bp, Ripor1, Cryz, Polr2d, C1ORF162, Garin1b, C8g, Ubl3, Pawr, Acot9, Lalba, Zmiz1, Mmrn1, Gal3st3, Mapk7, C9ORF116, Ubl4b, Plat, Mmp13, Itprip, Galnt13, Upk1a, Zfp692, Brwd1,
Adamts7, Mrpl38, Cspg4, Gorab, Cuedc1, Lzts2, Tmie, Hexd, Nxt1, C11ORF68, Cntnap4, Ak1, Tmprss11e, Hus1b, Gpatch8, Fbxl14, Mindy2, Cenpn, Gucy1a1, Col13a1, Slc19a3, Cthrc1, LOC100505767, Plau, Ctse,
Il25, B9d1, Dtx4, Dcaf12, Vmo1, Kpna6, C11ORF30, Hsf5, Frmd8, Ankrd26, C19ORF70, Hspbap1, Stk33, Ripk1, Uchl3, Adra2a, Il10, Snx3, Rap2b, Get3, Slc3a1, Myo15a, Cib4, Syt6, Ankrd40,
Zmat1, Tmed7, Bnip1, Gpr63, Malt1, CLCA4, Slc2a9, Pigs, Eif2ak1, Ugt1a1, Tsnaxip1, Fam111a, Zic4, C9ORF78, Ank3, Cabp5, Echdc1, Pde7b, Phf14, Arpc2, Eif2ak2, Hpd, Srfbp1, Zhx3, Cdkl3
